TG(18:2(9Z,12Z)/24:1(15Z)/22:4(7Z,10Z,13Z,16Z))
Homo sapiens, Harmonizome dataset HMDB Metabolites of Enzymes

Link: http://www.hmdb.ca/metabolites/HMDB52612
Set type: metabolite
Association: protein-metabolite associations by manual literature curation
Measurement: association by literature curation

Genes (34):
- LIPF (lipase F, gastric type)
- PNLIPRP2 (pancreatic lipase related protein 2 (gene/pseudogene))
- SLC27A1 (solute carrier family 27 member 1)
- APOB (apolipoprotein B)
- LIPA (lipase A, lysosomal acid type)
- CETP (cholesteryl ester transfer protein)
- APOA5 (apolipoprotein A5)
- APOA1 (apolipoprotein A1)
- MOGAT2 (monoacylglycerol O-acyltransferase 2)
- CEL (carboxyl ester lipase)
- LIPC (lipase C, hepatic type)
- CES1 (carboxylesterase 1)
- PNLIP (pancreatic lipase)
- DGAT2 (diacylglycerol O-acyltransferase 2)
- LIPG (lipase G, endothelial type)
- CD36 (CD36 molecule (CD36 blood group))
- MOGAT3 (monoacylglycerol O-acyltransferase 3)
- PNPLA4 (patatin like domain 4, phospholipase and triacylglycerol lipase)
- CPT1B (carnitine palmitoyltransferase 1B)
- CPT1A (carnitine palmitoyltransferase 1A)
- DGAT1 (diacylglycerol O-acyltransferase 1)
- LIPE (lipase E, hormone sensitive type)
- MGLL (monoglyceride lipase)
- MOGAT1 (monoacylglycerol O-acyltransferase 1)
- CPT2 (carnitine palmitoyltransferase 2)
- APOE (apolipoprotein E)
- APOC3 (apolipoprotein C3)
- P4HB (prolyl 4-hydroxylase subunit beta)
- PNLIPRP1 (pancreatic lipase related protein 1)
- APOA4 (apolipoprotein A4)
- PNPLA3 (patatin like domain 3, 1-acylglycerol-3-phosphate O-acyltransferase)
- MTTP (microsomal triglyceride transfer protein)
- PLB1 (phospholipase B1)
- LPL (lipoprotein lipase)
